Organism: Homo sapiens
Source: Gene Ontology annotations
Aspect: molecular function
Evidence codes: IEA electronic annotation; ISS sequence or structural similarity

Genes annotated directly (1):
- NNT: enables, IEA; ISS

GO term: proton-translocating NAD(P)+ transhydrogenase activity
Catalysis of the reaction: H+(in) + NAD+ + NADPH = H+(out) + NADH + NADP+.
Identifier: GO:0008750
Parent terms: is a proton transmembrane transporter activity; is a oxidoreduction-driven active transmembrane transporter activity; is a active monoatomic ion transmembrane transporter activity
